microRNA set: Highly expressed in Fibroblast lung fetal
Species: Rattus norvegicus
Database: miEAA, Cellular miRNAome Highly expressed mature

microRNAs (10):
rno-let-7c-5p, rno-let-7f-5p, rno-miR-100-5p, rno-miR-10a-5p, rno-miR-125b-5p, rno-miR-21-5p, rno-miR-22-3p, rno-miR-222-3p, rno-miR-92a-3p, rno-miR-99b-5p
